Organism: Homo sapiens
Source: DSigDB
Evidence: PubChem bioassay activity

Targets (5):
- POLK (DNA polymerase kappa): Potency 7.9433 uM; Potency 50.1187 uM
- CYP1A2 (cytochrome P450 family 1 subfamily A member 2)
- FEN1 (flap structure-specific endonuclease 1): Potency 8.9125 uM
- TDP1 (tyrosyl-DNA phosphodiesterase 1): Potency 20.5962 uM
- ALOX15 (arachidonate 15-lipoxygenase): Potency 12.5893 uM

Compound: Fraxetin
